Disease: neurodevelopmental disorder with dysmorphic facies and behavioral abnormalities
Species: Saccharomyces cerevisiae S288C
Database: Alliance of Genome Resources disease annotations
Description: An autosomal dominant intellectual developmental disorder that has material basis in heterozygous mutation in the SRSF1 gene on chromosome 17q22.
Identifier: DOID:0070513
Synonyms: NEDFBA
Parent terms: is a autosomal dominant intellectual developmental disorder
Evidence codes: IEA electronic annotation

Associated genes (1):
- NPL3 (mRNA-binding protein NPL3): implicated via orthology, IEA based on SRSF1 (Hsa)
